Organism: Xenopus tropicalis
Source: Gene Ontology annotations
Aspect: cellular component
Evidence codes: IBA biological aspect of ancestor

Genes annotated directly (1):
- scap (SREBF chaperone): part of, IBA

GO term: SREBP-SCAP complex
A protein complex formed by the association of sterol regulatory element binding protein (SREBP) and SREBP-cleavage-activating protein (SCAP) in the ER membrane; in the absence of sterols, the SREBP-SCAP complex is packaged into COPII vesicles and travels to the Golgi apparatus to be processed.
Identifier: GO:0032936
Synonyms: Sre1-Scp1 complex
Parent terms: is a membrane protein complex
